microRNA set: NONMMUG026831
Species: Mus musculus
Database: miEAA, NPInter mature

microRNAs (6):
mmu-miR-141-3p mmu-miR-200a-3p mmu-miR-342-3p mmu-miR-376b-3p mmu-miR-376c-3p mmu-miR-377-3p
